# positive regulation of adaptive immune response

Organism: Caenorhabditis elegans
Source: Gene Ontology annotations
Aspect: biological process
Evidence codes: IMP mutant phenotype

Any process that activates or increases the frequency, rate, or extent of an adaptive immune response.

Genes annotated directly (1):
- daf-16 (Forkhead box protein O): involved in, IMP PMID:17096597; IMP PMID:18245330

Identifier: GO:0002821
Synonyms: up regulation of adaptive immune response; up-regulation of adaptive immune response; upregulation of adaptive immune response
Parent terms: is a regulation of adaptive immune response; is a positive regulation of immune response
Regulates: positively regulates adaptive immune response
